Gene set: dorsal aorta development (GO:0035907)
Species: Danio rerio
Database: FishEnrichr library GO Biological Process 2018
Set type: genes annotated to a Gene Ontology biological process

Genes (14):
- amotl2a (angiomotin like 2a)
- amotl2b (angiomotin like 2b)
- dlc (deltaC)
- dll4 (delta like canonical Notch ligand 4)
- gata2a (GATA binding protein 2a)
- hey2 (hes related family bHLH transcription factor with YRPW motif 2)
- meis1b (Meis homeobox 1 b)
- notch1a (notch receptor 1a)
- notch1b (notch receptor 1b)
- notch3 (notch receptor 3)
- pard3ab (par-3 family cell polarity regulator alpha, b)
- pth1r (parathyroid hormone 1 receptor)
- pthlha (parathyroid hormone-like hormone a)
- smo (smoothened, frizzled class receptor)
